Organism: Homo sapiens
Source: Harmonizome dataset Pathway Commons Protein-Protein Interactions
Set type: interacting protein
Association: protein-protein associations from low-throughput or high-throughput protein-protein interaction data
Measurement: association by data aggregation

Genes (343):
ADAR, AGTRAP, ALYREF, ANXA1, APEX1, AR, ARID3A, ARK2N, ARL13A, ARNT, ASF1B, ATF2, ATF7IP, ATXN1, ATXN7, BAG3, BCAM, BHLHE40, BICD2, BIRC3, BIRC7, BLM, BLMH, BMAL1, BMI1,
BRCA1, BRD7, CACYBP, CARM1, CASP2, CASP8AP2, CBLC, CBS, CBX4, CDC37, CDCA8, CDK1, CDK2, CDKN2A, CEBPE, CFTR, CHD3, CHFR, CHMP1A, CHMP4B, CHUK, CLDN2, CLTC, COPS5, CORO2A,
CRABP2, CREB1, CREM, CSDE1, CSNK2B, CTBP1, CTBP2, CTNNB1, DACH1, DAXX, DDX1, DHX9, DNM1, DNMT3A, DNMT3B, DRG1, DTX3L, DZIP3, EDF1, EGF, EGR2, EIF1B, EIF6, ELK1, EP300,
EP400, ESR1, ETS1, ETV6, EXOSC9, FAS, FHIT, FLI1, FLNC, FMR1, FOS, FOXL2, FOXM1, FSBP, FUS, GCM1, GFI1, GLUL, GMEB1, GMEB2, GOLGB1, GRIP1, H4C6, HABP4, HDAC1,
HDAC10, HDAC11, HDAC2, HDAC3, HDAC4, HDAC5, HDAC6, HDAC7, HDAC8, HDAC9, HGS, HIC1, HIPK1, HIPK2, HIPK3, HMGN2, HNF4A, HNRNPC, HNRNPD, HNRNPK, HSF1, HSF2, HSF2BP, HSPB1, HSPB2,
IKBKE, IKZF1, IKZF3, IPO13, JMJD6, JUN, KAT5, KCNA5, KCNIP3, KCNK1, KIFC1, KMT5A, KPNA2, KPNA3, KPNA4, KPNB1, KTN1, LMNA, LNX2, MAF, MAP3K1, MAPK1IP1L, MARCHF5, MDM2, MED7,
MEF2A, MEF2C, MGRN1, MITF, MKRN3, MRPL53, MRTFA, MTA1, MUL1, MYB, NCOR1, NCOR2, NDUFA2, NDUFA7, NFATC1, NFYA, NIN, NMI, NR1D2, NR1H2, NR3C1, NR3C2, NR5A2, NSD3, NUDCD3,
NUSAP1, NVL, NXF1, PA2G4, PARK7, PARP1, PCGF2, PDLIM7, PDZK1, PELI1, PEX10, PHC1, PHF19, PIAS1, PIAS2, PIAS3, PIAS4, PLAAT4, PLAGL1, PML, PNN, POLR1H, PPARA, PPM1J, PRKAA2,
PRKAR1A, PRKAR1B, PRKRA, PRPF40A, PSMC3, PSMD9, PTEN, RAD18, RAD51, RAD52, RAD54B, RAD54L2, RAN, RANBP1, RANBP2, RANBP9, RANGAP1, RB1, RBBP5, RBBP6, RBMS1, RC3H2, RCC1, RGPD6, RIPK2,
RNF10, RNF111, RNF115, RNF128, RNF133, RNF144B, RNF185, RNF4, RORB, RPS6KA6, RUVBL1, RUVBL2, RWDD3, SAE1, SALL1, SARNP, SATB1, SCNN1A, SEM1, SEPTIN7, SETDB1, SETX, SF3B4, SIAH1, SIAH2,
SKI, SKIL, SLC2A1, SLC2A4, SLC9A1, SMAD4, SNIP1, SOCS6, SOX10, SOX4, SP100, SP3, SPECC1L, SREBF1, SREBF2, SRF, SRSF1, STAT1, STRA13, SUGP1, SUMO1, SUMO2, SUMO3, SUZ12, TAB2,
TAF1, TAF10, TAF12, TAF5, TANK, TBP, TCF3, TCF4, TCF7L2, TDG, TDP2, TFAP2A, TFAP2B, TFAP2C, THY1, TKT, TNFRSF1A, TNRC6A, TOP1, TOPORS, TP53, TP53BP1, TP63, TP73, TRAF3,
TRAF4, TRAF6, TRIM23, TRIM27, TRIM28, TRIM29, TRIM33, TRIM41, TRIM54, TRIM55, TRIM63, TRIM72, TRIP13, TRPS1, TSC22D1, TSC22D3, TTN, UBA1, UBA2, UBC, UBD, UBE2K, UCHL1, UHRF2, UIMC1,
UNC119, USP25, USP8, WNK2, WT1, XIAP, XPO1, XPO7, ZBED1, ZBTB16, ZEB2, ZHX1, ZMYM2, ZMYND11, ZNF106, ZNF451, ZNF646, ZYX

Gene list: UBE2I
ubiquitin-conjugating enzyme E2I. The modification of proteins with ubiquitin is an important cellular mechanism for targeting abnormal or short-lived proteins for degradation. Ubiquitination involves at least three classes of enzymes: ubiquitin-activating enzymes, or E1s, ubiquitin-conjugating enzymes, or E2s, and ubiquitin-protein ligases, or E3s. This gene encodes a member of the E2 ubiquitin-conjugating enzyme family. Four alternatively spliced transcript variants encoding the same protein have been found for this gene. [provided by RefSeq, Jul 2008] (NCBI Entrez Gene Database, 7329)
Link: http://www.ncbi.nlm.nih.gov/gene/7329
